Organism: Macaca mulatta
Source: Gene Ontology annotations
Aspect: molecular function
Evidence codes: IEA electronic annotation

Genes annotated directly (1):
- COQ6 (coenzyme Q6, monooxygenase): enables, IEA

GO term: 2-methoxy-6-polyprenolphenol 4-hydroxylase activity
Catalysis of the reaction: 2-methoxy-6-(all-trans-polyprenyl)phenol + 2 reduced [2Fe-2S]-[ferredoxin] + O2 + 2 H+ = 2-methoxy-6-(all-trans-polyprenyl)benzene-1,4-diol + 2 oxidized [2Fe-2S]-[ferredoxin] + H2O.
Identifier: GO:0120538
Parent terms: is a oxidoreductase activity, acting on paired donors, with incorporation or reduction of molecular oxygen, reduced iron-sulfur protein as one donor, and incorporation of one atom of oxygen
